Organism: Homo sapiens
Source: PTMsigDB
Category: kinase substrate sites from in vitro kinase-to-phosphosite screens

Substrates and sites (155):
- ACIN1 (apoptotic chromatin condensation inducer 1): S240; S977
- ACOT1 (acyl-CoA thioesterase 1): T56
- AIFM1: S112
- ALDOA: T52
- ANXA4: S125
- ANXA5: T8
- ARFGAP1 (ARF GTPase activating protein 1): S348
- ARFGAP3: S323
- ARFIP2 (ARF interacting protein 2): S222
- ARHGEF12: S1269; T1267
- ARPC1B: S328
- BCLAF1: S194
- BID: S122
- BOD1L1: S482
- C1QBP: S213
- CALD1: S52
- CARHSP1: S52
- CAST: S449
- CCDC6: S323; S351
- CDK1 (cyclin dependent kinase 1): S39
- CHERP: S815
- CLN3: S12
- CNBP: S40
- CTNNA1 (catenin alpha 1): S655
- CTPS1 (CTP synthase 1): S587
- CYCS: S48
- DCTN2: S83
- DDX17: S492
- DDX20: S743; T748
- DKC1: S453
- EHMT2: S232
- EIF2A: S499; S501
- EIF2S2: S158
- EIF3A: S895
- EIF3G: S189
- EIF3H: S290
- EIF4B (eukaryotic translation initiation factor 4B): T205
- EIF4ENIF1: S190
- ELAC2 (elaC ribonuclease Z 2): S215
- EPRS1: S880; T745
- ERBIN: S1158
- FAM120A: S944
- FKBP15: S1152
- FLNA: S1301
- FNBP1 (formin binding protein 1): S431
- FXR2: T598; T610
- GNL3L: S87
- GOLGA3: S465
- GRIPAP1: S634
- GTF2F1: T156
- HDGF: S83; S107
- HDGFL2: S395; S396; S369
- HEXIM2: S51
- HSP90AB1: S452
- HSPH1: S811
- INPPL1: S1176
- KIF4A: S801
- KLC1 (kinesin light chain 1): S524
- KPNA2: S55
- KRI1: S93
- LARP1: S746; S747
- LARP7: S258
- LIMCH1: S762
- LMNA: S437
- LRPAP1: S137
- MACF1 (microtubule actin crosslinking factor 1): S2362
- MAGED2: S246
- MAP3K20: S567
- MAP4: S241
- MARK3: S42
- MCM6: S271
- METTL1: S27
- METTL13: S181
- MMUT: S481
- MSH6: S285
- MTA2 (metastasis associated 1 family member 2): S52
- MTDH: S494
- MYBBP1A: T1190
- MYCBP2: S3505
- MYO1E: T935
- NASP (nuclear autoantigenic sperm protein): T636
- NDRG1: S251
- NDRG3: S246; T240; T243
- NEK9 (NIMA related kinase 9): T333
- NFKB2: S161
- NHSL3: S161; T162
- NME1: S120
- NSFL1C: T73
- OSTF1: S202
- PA2G4: T377
- PABPC1: T379
- PARD3: S715; S962
- PCM1: S1774
- PDAP1: S19
- PDIA4: S468; S470
- PDS5B: S27
- PFKP (phosphofructokinase, platelet): S386
- PHAX: S149
- PIKFYVE: S307
- PLEC: S4249
- POLR2M: S179
- PPP1R12A: S936; T637; T641
- PRDX2: S112
- PRKAR2A (protein kinase cAMP-dependent type II regulatory subunit alpha): S78; S80
- PRKCD: S302
- PROSER2: T45
- PRPF40A: S906
- PRRC2A: T1083
- PRRC2B: S1132
- PRRC2C: S1246; T1244; T1265
- PSMD4: T264
- PSME3IP1: S17
- RAB3GAP1: S934
- RACGAP1: T249; T251
- RANBP3: S58
- RBM10: S796
- RBM15: S560
- RIOK2: S335; S412
- RPL4: S55
- RPRD2: S1031
- RPS11: S110
- RPS3: T221
- RRP9: S53
- SART3: S614
- SEPHS1: S6
- SEPTIN7: T317
- SERBP1: S197; S202
- SF3A2: S153
- SMARCC1: S328
- SND1 (staphylococcal nuclease and tudor domain containing 1): S150
- SPATS2: S112
- SQSTM1: S24
- SRRM2: S1539; S1542
- SRSF3: S5
- SSBP1: S70
- SUB1: S10
- TARS1: S702
- TBC1D2: S455
- TBC1D4: S688
- TCF3: S530
- TCOF1: S85
- TNS1: S621
- TPR (translocated promoter region, nuclear basket protein): S1185
- TUFM: T107
- TWF1: S140
- UBN1: S173
- URI1 (URI1 prefoldin like chaperone): S354
- UTP14A: S29
- WARS1: S351
- YAP1: S349
- YBX3: S204
- ZC3HC1: S357
- ZFC3H1: S42
- ZFP91: S82
- ZRANB2: S310

Kinase: RPS6KB1 (ribosomal protein S6 kinase B1)
